# nhr-111 (Nuclear hormone receptor family member nhr-111)

Organism: Caenorhabditis elegans
Source: GTRD 18.06
Method: at least one ChIP-seq meta-cluster of the factor in the promoter, -1000 to +100 bp from the transcription start site

Bound genes (11):
C51F7.3, C51F7.4, F44E5.4, F44E5.5, rpl-3, rpr-1, T03F7.14, T03F7.8, W03C9.9, ZK994.7, ZK994.t2
